Organism: Rattus norvegicus
Source: TISSUES (Jensen lab), knowledge channel; confidence from 1 to 5
Aspect: BrendaTissueOBO

Genes annotated directly: confidence 4, UniProtKB-RC (5):
- Slc4a4 (solute carrier family 4 member 4)
- Pdzk1 (PDZ domain containing 1)
- Slc22a2 (solute carrier family 22 member 2)
- Slc13a1 (solute carrier family 13 member 1)
- Cubn (cubilin)

Term: renal cortex
Cortex of kidney.
Identifier: BTO:0001166
Parent terms: part of kidney
